Organism: Homo sapiens
Source: Rat Genome Database disease ontology annotations
Evidence codes: IAGP association of genotype and phenotype

Genes annotated directly (1):
- GPR156 (G protein-coupled receptor 156): IAGP from ClinVar; IAGP from OMIM

Disease: autosomal recessive nonsyndromic deafness 121
An autosomal recessive nonsyndromic deafness characterized by congenital or prelingual moderate sensorineural hearing loss that has material basis in homozygous or compound heterozygous mutation in the GPR156 gene on chromosome 3q13.
Identifier: DOID:0070675
Synonyms: DEAFNESS, AUTOSOMAL RECESSIVE 121; DFNB121; HEARING LOSS, AUTOSOMAL RECESSIVE 121
Parent terms: is a autosomal recessive nonsyndromic deafness
